Progenitor cells, Breast
Mus musculus, singleCellBase

Subtypes: Mammary progenitors
Papers: Targeting stromal remodeling and cancer stem cell plasticity overcomes chemoresistance in triple negative breast cancer
Tissue: Breast

Markers, PMID 30042390 (1):
- Krt6 (keratin 6)
